# N- and C-terminal methyltransferases

Organism: Homo sapiens
Source: HGNC gene groups

Members (5):
LCMT1, NTMT2, METTL13, NTMT1, ICMT

Identifier: HGNC group 3411
Parent terms: subgroup of Protein methyltransferases
